Transcription factor: NPAS2 (neuronal PAS domain protein 2)
Species: Homo sapiens
Database: ChEA3 tissue library, endocrine glands
Content: genes co-expressed with the factor in samples of this tissue

Co-expressed genes (300):
PRR11, SAA2, IQANK1, POLA2, PIGBOS1, DRAM1, BCORP1, SRD5A3, AC025263.3, ZNF891, PRAMEF31P, CHAF1B, KRT32, LRCH3, DFFA, APBA2, RPL12P1, AC003958.1, KRT41P, AC021021.1, ZNF383, AC005042.3, OR7E156P, SPATA32, FGFR3P5,
RP11-440I14.4, VN1R33P, PTH2, OR5AC4P, CLMP, GCSHP5, RP11-24B13.2, AL049794.1, SKINT1L, RP11-98F19.1, SLIRP-OT1, RP11-481L19.2, VN1R64P, NOS2P4, CETN1, RP11-621K7.1, SMCP, RP11-548K12.5, RP11-481L19.3, DLEU1, CHRNA5, CFAP74, RPL34P27, IQCF4P, GEMIN6,
TRAJ54, GU182352.1, HAX1, ACTRT2, DUXAP4, FRG2DP, POTEA, RP11-153I24.5, C12orf43, NCOR1P3, TIAM2, RP11-928F19.3, CTB-60B18.17, SLAMF6P1, ZNF157, FGF7P2, TRIM72, CTC-312O10.2, LIX1L, NUDT7, SLC25A51P1, RP11-57C13.5, DNM1, RP4-710L4.2, GIMD1,
AC010086.1, PCLAF, CDH7, OR7E106P, PHKG1P1, RP11-513O17.1, PARPBP, SLC36A3, OR5AH1P, RP11-23J9.3, SPECC1L-ADORA2A, CEBPZOS, CABP2, CFAP299, ZNRF4, VN1R32P, CYP8B1, KRT126P, LGR5, BRWD1P2, HSD17B13, KRT77, FAM86DP, SPDYE14, RP11-807E13.2,
KIAA1210, RBMY2BP, CLSPN, AC008984.6, RNASE12, PSPH, AC083899.1, SP140L, OR6M3P, OR5AK2, KRT37, ADSL, HMGB4, PFAS, KLHDC8B, PLAC9, CD27, RP11-529I21.2, RP13-644M16.4, CYP3A43, AC087499.9, FAM27E3, SMARCE1P7, RP11-231I13.2, LLNLF-136C3.1,
NPM3, RPL12P8, SLC68A1, PMM2, RPL23AP76, RP11-51O6.1, RP11-79C23.1, RP11-805L22.2, RP11-505O17.1, HMGB3P17, RP5-994D16.11, OR7E101P, ANKRD18B, NME6, CST9L, AC104389.32, LRRC58, SLC25A24P2, RP11-351O2.2, ATP8A2P1, RP13-140E4.1, SPATA31D4, RP5-947P14.2, VN1R104P, CTD-2144E22.11,
ACOXL, FMO7P, OR4A40P, RP11-505P4.5, ZNF724, OR5G4P, XPO6P1, RP11-478B9.3, AC114783.1, RP11-157F24.1, RNF186, ERCC4, CYP4A26P, GKN3P, SCIMP, DDX50P1, TRAJ53, TP53TG3B, AKAP4, RRM2, MED28P2, SAA3P, AC092573.2, MALRD1, RP11-212D3.2,
PRR7, RP3-510O8.3, RP11-510M2.4, IL21R, INSYN1, SPATA31D5P, EIF4EP3, SALL4P5, HNRNPA1P25, EBPL, NPHS2, FTMT, CABYRP1, OR4M1, RAB40B, RP11-7F18.1, TMEM167AP1, GSG1, LSP1P3, DHODH, SMOX, ZNF705CP, GTF2H2, CKS1BP5, GTF2IP2,
OR7E55P, ZNF8, RP11-986G18.3, MOXD2P, RP11-144A16.3, RPL31P50, OR10G2, FFAR2, LYPLA1P2, NCOR1P2, RP5-1053E7.2, FAM166AP1, RBMY2EP, RETNLB, SSU72L6, AC243790.1, RPL31P56, KRTAP16-1, AC093642.5, MYL6B, AHCYP5, DDIAS, LELP1, TNNT2, FAR2P3,
SUZ12P1, CTCFL, KCNMA1, AC005740.3, MRPL42P3, RP11-231P20.5, AC005077.7, RP11-465I4.3, CEP112, DBIP2, RP11-375A20.1, RPL12P7, NEU2, RP11-235G24.2, RP1-274L7.3, NALCN, NEK2, AF213884.1, DIRAS2, VWA5B1, DNAJC7, RP11-51L5.1, CTD-2008P7.6, OR4A45P, RP11-395A23.1,
PPP1R2P5, C1orf146, TMEM120B, RP11-707M1.7, RP11-486M3.3, HCN1, ZBTB8B, RPA2P2, EIF4BP2, UGT2B26P, C20orf141, RP1-59B16.1, RP13-643D4.1, SLC25A5P9, KRT33A, SHOX, PRELID3BP1, OR56A7P, SEMA6B, RP11-313I2.5, RP11-65B23.5, SNAPC5P1, ATP8B5P, MTND4P3, RP11-466P24.5,
MED15P8, CTD-2302A16.2, RPL12P26, RP11-104C4.4, TMED6, PRELID3BP5, RP11-326I11.1, THAP9, PLPPR4, RP11-128B16.5, RP11-603K19.1, AGGF1P6, ERLEC1P1, POLR1D, TPBGL, PRAC2, KRT35, AKR1B1P8, CARD19, CTD-2521M24.4, RP11-408E5.4, RP11-96F8.1, OR1F2P, AFG3L1P, ZNF556
